Kinase: MAP4K3 (mitogen-activated protein kinase kinase kinase kinase 3)
Species: Homo sapiens
Database: KEA3, STRING library
Content: functional partners from STRING

Associated proteins (472):
A1BG-AS1, AAK1, ACSL4, ADCK2, ADCY1, ADCY2, ADCY3, ADCY4, ADCY5, ADCY6, ADCY7, ADCYAP1R1, ADD3, ADGRB3, ADGRG7, AFDN, AFF4, AGPAT3, AGPAT4, AHCTF1, AKT1, AKT1S1, AKT2, AKT3, ANKZF1,
AP3B1, ARHGAP35, ARHGAP5, ARHGEF18, ARID2, ARL17A, ARL17B, ATAD2B, ATG13, ATG14, ATL1, ATL2, ATL3, ATP6V0A1, ATP6V1A, ATP6V1C2, BAK1, BCL2L1, BECN1, BIN1, BLNK, BOK, BORCS6, BSCL2, BTF3L4,
BZW1, C12orf43, C3orf18, CAAP1, CACNG2, CADPS2, CAP1, CASTOR1, CCDC3, CCK, CDAN1, CDC42, CDH23, CDK5R2, CDKL1, CDS2, CELF4, CERCAM, CHD9, CHMP4C, CMPK1, CNNM2, CNTN6, COL15A1, COL18A1,
COL28A1, COPS2, CRY1, CRYM, CSGALNACT2, CSNK1G3, CST7, CTNNA2, CUX2, DACT2, DBN1, DBNL, DDIT4, DDIT4L, DEPDC5, DEPTOR, DHX36, DHX57, DNAH9, DNAJC6, DRC10, DUSP1, DUSP10, DUSP12, DUSP22,
DUSP3, DUSP4, DUSP5, DUSP6, DUSP8, DYNC2H1, E2F7, EEF2, EFCAB11, EFNA5, EGFR, EGLN1, EGLN2, EHD1, EHF, EIF3H, EIF4E, EIF4EBP1, EIF4EBP2, ELAPOR2, ELF1, ELF2, ELF3, ELF4, ELF5,
ELK4, EML1, EML2, EMP3, EPB41L2, EPS8, EPS8L1, EPS8L2, EPS8L3, ERBB2, ERBB3, ERBB4, ETNK1, ETV6, ETV7, EXOC4, FAF1, FASTKD4, FAT3, FBXO2, FBXO34, FBXW2, FKBP1A, FKBP8, FLCN,
FNIP1, FRMD1, FRMD6, FST, GAK, GALK2, GALM, GNA15, GNAI2, GNG12, GNG4, GORASP2, GPBP1, GPR135, GPR3, GPR6, GRAP, GRAP2, GRAPL, GRB2, GSPT1, GTF2E1, GTF2H3, HCN3, HINFP,
HIVEP3, HNRNPUL2, HRAS, HSD17B8, HSPA6, IGF1, IGFBP7, IGFBPL1, IL13RA1, IL18R1, IL4, INS, INTS5, IPMK, IQCK, IRF2BPL, ISG20, ITGB3, ITPKC, ITPR2, KIDINS220, KLF11, KLHL1, KPNA6, LAMB3,
LAMC3, LAMP2, LAMP3, LAMTOR1, LAMTOR2, LAMTOR3, LAMTOR4, LAMTOR5, LANCL3, LAPTM4B, LARS1, LARS2, LAT, LATS1, LCP2, LCT, LCTL, LMX1A, LOC102724560, LRIG2, LSR, MAP1S, MAP2K1, MAP2K4, MAP3K1,
MAP3K11, MAP3K12, MAP3K13, MAP3K19, MAP3K2, MAP3K3, MAP3K4, MAP3K7, MAP3K7CL, MAP3K8, MAP4K4, MAP4K5, MAP7D2, MAPK1, MAPK10, MAPK11, MAPK14, MAPK1IP1L, MAPK3, MAPK6, MAPK8, MAPK8IP3, MAPK9, MAPKAP1, MAPKBP1,
MARCHF7, MAST1, MAST2, MATN3, MCTP1, MINK1, MIOS, MITD1, MITF, MLLT11, MLST8, MOB1A, MOB1B, MON2, MORC3, MOS, MR1, MSI2, MST1, MTOR, MYC, MYO9A, MYOZ1, NCKAP1, NDUFA10,
NEK1, NEK9, NELL2, NF2, NKTR, NMT2, NPRL2, NPRL3, NR2C1, NR2C2, NR3C1, NRBP1, NRBP2, OPA3, OR10A7, OR6C75, OR6C76, OSMR, PAM16, PANK3, PCBP1, PCCA, PCDH15, PDE10A, PHF10,
PI4KB, PIK3C2A, PIK3C3, PIK3CA, PIK3CB, PIK3CD, PIK3CG, PIK3R4, PIKFYVE, PIP4K2C, PLAGL1, PLCB1, PLD1, PLD2, PLEKHA8, POLD1, POLR2G, POLR3A, POU1F1, PPIG, PPM1B, PPP2R3A, PPP4R3A, PPP4R3B, PRKCD,
PRKCE, PRKCQ, PRPSAP1, PRR5, PSD3, PSMA3, PTEN, PTPA, PTPRF, PTPRT, PXN, QPCT, R3HCC1L, RAB1A, RAB7A, RAB7B, RAG1, RALA, RAP1A, RAP1B, RAPGEF2, RAPGEF4, RASGRF1, RB1CC1, RBM5,
RHBDL3, RHEB, RHEBL1, RICTOR, RIN3, RNF152, RPS6, RPS6KB1, RPS6KB2, RPS6KC1, RPTOR, RRAGA, RRAGB, RRAGC, RRAGD, RRAS, RRAS2, RSF1, RTN3, RYK, SAV1, SCAMP1, SEC13, SEC24B, SEH1L,
SESN1, SESN2, SESN3, SGK1, SGK2, SGK3, SH3BGRL3, SH3BP4, SH3GL2, SIPA1, SIPA1L1, SIPA1L2, SLC1A5, SLC1A7, SLC30A7, SLC35F2, SLC35F3, SLC36A1, SLC36A2, SLC36A4, SLC38A2, SLC38A9, SLC3A2, SLC7A1, SLC7A2,
SLC7A3, SLC7A4, SLC7A5, SLC7A8, SLK, SMG1, SMOC2, SMYD3, SNRPD2, SOS1, SPIRE1, SPRED2, SQSTM1, SRPK2, STK10, STK32C, STK38L, STX5, STXBP5, SUGT1, SYNPO2, TAS1R1, TAS1R3, TBC1D23, TBC1D7,
TESK2, TFEB, THAP2, THBS1, THBS2, TIMM9, TLN2, TMEM130, TMEM178A, TMEM244, TNF, TNFRSF1A, TP53, TPD52, TPK1, TPST1, TRADD, TRAF2, TRHR, TSBP1, TSC1, TSC2, TSR2, TTC9, TTI1,
UBAP2L, UBE2G1, UBE2QL1, UBR3, ULK4, USF3, USH2A, VAPB, VGLL1, VGLL4, VPS39, VRK1, WDR24, WDR27, WDR59, YAP1, YWHAG, ZBTB3, ZMYND8, ZNF248, ZNF519, ZNF804B
